BACH2 (BACH transcriptional regulator 2)
Homo sapiens, UniBind robust binding sites

Method: ChIP-seq peaks with a well-placed motif match, within 1000 bases of a transcription start site; from most of the collection's experiments

Genes with a site, most supported first (2570):
ENO1, ENO1-AS1, UBR4, EMC1-AS1, MIR4425, RPS6KA1, RN7SL371P, PSMB2, RNU5D-1, PRDX1, LINC01562, NRDC, ORC1, PRPF38A, TTC22, ENSG00000237352, RABGGTB, SNORD45C, GCLM, PSMA5, CSF1, AHCYL1, S100A2, IL6R, IL6R-AS1,
KCNN3, LMNA, FCRL4, AIM2, MPZ, Z99943.1, ENSG00000250762, Z97198.1, DARS2, CENPL, ENSG00000232750, LAMC1, NCF2, NIBAN1, AL136987.1, LINC01353, LINC02608, RPS6KC1, ENSG00000270708, ENSG00000227925, LBR, AL160004.1, NUP133, ENSG00000223635, ENSG00000286263,
LNCATV, ENSG00000258082, COX20, BX323046.2, SMYD3, PITRM1, ENSG00000291045, IL15RA, IL2RA, CREM, TACR2, ANXA7, GHITM, AL603756.1, CCSER2, IFIT3, KIF11, ABRAXAS2, PWWP2B, RHOG, STIM1, OR2AG2, TMEM41B, LINC02709, PSMA1,
ENSG00000256206, SPTY2D1, HTATIP2, CD44, CD44-DT, PSMC3, LPXN, ENSG00000289259, ENSG00000290061, RBM4B, KDM2A, CLCF1, ENSG00000256514, AP003419.3, ENSG00000260877, FADD, GAB2, RAB30, CREBZF, SLC36A4, LOC107984377, CASP4, UBE4A, SORL1, ENSG00000229386,
TIRAP, NINJ2, ENSG00000255966, MIR200CHG, CLEC7A, GABARAPL1, STYK1, IRAG2, AC023510.1, ENSG00000255968, ENSG00000255760, RESF1, PCED1B-AS1, KMT2D, TUBA1C, ENSG00000258101, LARP4, ITGB7, MYG1, BAZ2A, PTGES3, HSD17B6, PRIM1, MDM2, CPM,
RNU4-65P, GLIPR1L2, LINC02391, AC138123.1, MIR5700, RPL9P24, TXNRD1, SLC41A2, SELPLG, SH2B3, MAP1LC3B2, BICDL1, AC084018.2, DENR, ENSG00000279283, SPATA13, CPAP, LINC00426, ENSG00000288767, SPART-AS1, SPART, LCP1, ENSG00000290808, TRD-AS1, TRAJ8,
TRAJ7, DAD1, ABHD4, AC243965.2, ENSG00000280129, RNU6-8, PSMA6, FOXA1, TTC6, AL163953.1, PSMA3, ENSG00000258623, AL133313.1, MIDEAS, ACYP1, ZC2HC1C, ENSG00000284959, AL136040.2, GTF2A1, GTF2A1-AS1, ENSG00000287663, LOC124903372, ENSG00000259084, ENSG00000275033, KLC1,
MIR4710, EMC4, ENSG00000175779, RPUSD2, MAP1A, SHF, AC051619.8, BLOC1S6, ENSG00000260170, SLTM, ENSG00000286457, C2CD4A, USP3-AS1, MAP2K1, ENSG00000289525, ENSG00000259691, AC104758.2, ZNF592, ENSG00000291212, ENSG00000259375, UNKL, LOC101929566, AC010333.3, VPS35L, AC005632.6,
ENSG00000291073, TNRC6A, ALDOA, AC093512.1, PHKB, ITFG1, TK2, NQO1, NQO1-DT, AP1G1, ATXN1L, ENSG00000278862, DYNLRB2, ENSG00000259867, OSGIN1, IRF8, MIR6774, ENSG00000268804, ANKRD11, MIR22HG, WDR81, CAMKK1, SCIMP, FGF11, CD68,
LINC02090, MAP2K3, SPAG5, ENSG00000227543, TLCD1, AC010761.6, ENSG00000263709, ENSG00000263370, RFFL, CCL3, LOC101927369, SYNRG, AC243585.2, MIR4734, AC006449.6, ZPBP2, CASC3, ENSG00000279775, ATP6V0A1, DBF4B, ENSG00000261575, ENSG00000291018, HOXB3, AC103702.1, CLTC,
AC091271.1, PSMC5, FTSJ3, PSMD12, FDXR, RECQL5, SAP30BP, MFSD11, SRSF2, MIR636, NPLOC4, TSPAN10, MAFG, MAFG-AS1, MILIP, ASPSCR1, TEX19, CYBC1, THOC1, ENSG00000263884, ENSG00000262001, DLGAP1-AS6, LINC00667, ENSG00000264575, AP001496.2,
SETBP1, TCF4, FECH, MALT1, MALT1-AS1, BCL2, ZNF516, ZNF516-DT, CIRBP, GNA15-DT, TNFSF9, TNFSF14, ICAM1, AC008758.2, IFI30, GDF15, ZNF43, AC010504.1, NUMBL, ITPKC, COQ8B, MIR4531, SLC1A5, CARD8, CARD8-AS1,
AC026803.2, RPL9P33, TMEM18, NOL10, RN7SL832P, ENSG00000224220, CLIP4, YPEL5, LINC03063, ENSG00000252804, ENSG00000226756, VTRNA2-2P, LINC01888, LOXL3, DOK1, Y_RNA, KDM3A, MIR4435-1, LIMS1, ACOXL-AS1, MIR4435-2, MIR4435-2HG, AC017002.6, TMEM37, RNU4ATAC,
ENSG00000265451, ENSG00000227745, DARS1-AS1, LRP1B, ZEB2, ACVR1, PSMD14, PSMD14-DT, IFIH1, GCA, GALNT3, AC009495.3, PDE1A, CFLAR, CASP8, AC083900.1, TUBA4A, TUBA4B, IDH3B, ENSG00000228293, UBOX5, FASTKD5, LOC613266, HM13-AS1, SCAND1,
RAB5IF, RN7SL116P, MMP9, ZMYND8, ENSG00000289848, AL161937.1, LINC01275, LINC01270, RBM11, CYYR1-AS1, ENSG00000156273, GRIK1-AS3, ENSG00000237945, ENSG00000159216, XKR3, IGLV6-57, RHBDD3, EWSR1, TBC1D10A, PISD, TOM1, AL008635.1, Z82244.2, PLA2G6, CBX6,
TNRC6B, PHF5A, ACO2, LOC124905134, ENSG00000273272, ENSG00000289947, IQSEC1, ANKRD28, NGLY1, OXSM, LRRFIP2, AC092053.6, KIAA1143, KIF15, NBEAL2, CLDND1, CLDND1-AS1, ZBED2, TIGIT, ENSG00000229048, ISY1, ISY1-RAB43, ENSG00000288996, SLC9A9, ENSG00000290079,
YEATS2, ABCC5-AS1, ETV5, ENSG00000224187, XXYLT1-AS2, RN7SL36P, PCYT1A, SH3TC1, ENSG00000289849, RBPJ, ARAP2, ARAP2-AS1, LINC01258, TLR6, AC095057.4, RBM47, PPEF2, LIN54, AC073840.1, SMARCAD1, SMARCAD1-DT, BANK1, SEC24D, SLC7A11, RPS3AP18,
TRIM2, ENSG00000288637, LINC02226, MIR4458HG, AC091965.1, LOC100419318, AC114977.2, PELO-AS1, IL6ST, IL6ST-DT, ENSG00000248884, POC5, AC123595.1, AC123595.2, LUCAT1, Metazoa_SRP, GLRX, GIN1, PPIP5K2, LINC02863, SEC24A, PSD2-AS1, VTRNA1-1, ENSG00000292256, RBM27,
RBM27-POU4F3, G3BP1, LOC100652758, LCP2, LOC105377730, ENSG00000289170, ATP6V0E1, UIMC1, CANX, SQSTM1, ENSG00000233937, DUSP22, ENSG00000287265, MIR4645, ENSG00000271361, ENSG00000288612, E2F3, C6orf62, ENSG00000288851, TRIM38, H4C8, ENSG00000289447, BTN3A3, ZNF165, ZSCAN31,
ENSG00000289467, ENSG00000290051, MDC1, TUBB, VWA7, ENSG00000289637, HLA-DOB, BRD2, AL645941.1, TAF11, FKBP5, SRPK1, PIM1, BTBD9, HSP90AB1, SUPT3H, GCLC, NDUFAF4, ENSG00000284999, ENSG00000290029, MIR3662, LINC02539, ENSG00000236591, PLEKHG1, RPL31P29,
ENSG00000218596, SYTL3, TBXT, LNCDAT, GPR146, GPER1, ITGB8, IL6, IL6-AS1, KLHL7, ENSG00000230658, IGF2BP3, EPDR1, PURB, AC004854.2, YWHAG, CDK14, AC000065.2, ENSG00000231170, ZNF3, MUC12-AS1, RNU6-1136P, DNAJC2, PSMC2, ENSG00000235354,
AC004917.1, IFRD1, LRRC4, LINC-PINT, TMEM140, CYREN, AC083862.2, TBXAS1, OR9A4, CHPF2, RHEB, LMBR1, TDH-AS1, AF131216.5, TNFRSF10A, TNFRSF10A-DT, ADAM28, BRF2, GOLGA7, AC009630.2, ENSG00000248347, ENSG00000253817, OTUD6B, OTUD6B-AS1, POP1,
RIDA, ENSG00000202360, RPL5P24, AC067930.3, SMARCA2, IFT74, PLAA, APTX, DNAI1, FAM219A, ZFAND5, ISCA1, ENSG00000289123, AL359710.1, TXN, RGS3, TRAF1, NIBAN2, STXBP1, SETX, LINC02846, TBL1X, TMSB4X, PIR, ENSG00000279155,
DGAT2L6, FTX, ENSG00000176289, AC244197.2, IKBKG, EIF1AY, TTTY10, CDK11B, FO704657.1, TNFRSF14, ENSG00000238164, KCNAB2, RERE, ENSG00000232912, SLC2A5, KIF1B, AC254633.1, ENSG00000288927, PDPN, ZBTB17, H3P1, SRSF10, RHCE, MACO1, RPA2,
RCC1, LAPTM5, ENSG00000237329, AC114489.1, C1orf216, STK40, MIR6732, MACF1, ZMPSTE24, ENSG00000259943, ENSG00000213172, ZFP69B, RIMKLA, ZMYND12, PPCS, RPS8, AL592166.1, SNORD55, DYNLT4, BTBD19, ENSG00000290041, TESK2, ENSG00000288208, CDKN2C, TTC39A,
TTC4, AC093424.1, ROR1-AS1, CACHD1, PDE4B, SGIP1, IL23R, GADD45A, TTLL7, ENSG00000284882, GBP2, LRRC8B, AL596214.1, CDC7, DIPK1A, CCDC18, BCAR3, MIR760, DNTTIP2, RNU4-75P, ENSG00000230946, ENSG00000225938, S1PR1, MIR7852, VAV3,
AL359258.2, CLCC1, MYBPHL, KCNA2, LRIF1, AL360270.3, MIR4256, PTPN22, DCLRE1B, AP4B1, TRIM33, BCAS2, CD101, HJV, ENSG00000287978, RNVU1-8, ACP6, ENSG00000235988, OTUD7B, MRPS21, RPRD2, ENSG00000203804, CDC42SE1, MLLT11, RN7SL444P,
PSMB4, TPM3, AL162591.2, DAP3, YY1AP1, RIT1, KHDC4, ARHGEF2-AS2, LOC124900449, BCAN-AS2, SH2D2A, FCRL2, FCRL1, CD1D, CD1C, IFI16, CD84, AL121985.1, LY9, FCRLA, FCRLB, ENSG00000234142, TADA1, POU2F1, MPC2,
DCAF6, TIPRL, BLZF1, NME7, VAMP4, DNM3, TNFSF18, PRDX6-AS1, AL008626.1, AXDND1, STX6, ENSG00000289099, ARPC5, IVNS1ABP, ENSG00000273004, GS1-204I12.4, TPR, ODR4, ZBTB41, ENSG00000290127, PTPRC, ARL8A, SYT2, ENSG00000288925, ATP2B4,
TMCC2, NUCKS1, ENSG00000285417, RHEX, IKBKE, RASSF5, IL10, IL19, ENSG00000271680, FCAMR, CD55, ENSG00000203709, ENSG00000289071, RNU5A-8P, LINC00467, ENSG00000287033, SNX25P1, ENSG00000233626, BPNT1, ENSG00000213033, LOC105372984, DISP1, ENSG00000289962, ITPKB-IT1, ITPKB,
COQ8A, LOC105373289, SIPA1L2, COA6, COA6-AS1, ENSG00000289057, AL160408.2, ENSG00000289377, LINC01348, LYST, LGALS8, LGALS8-AS1, HEATR1, AL359764.2, FH, KMO, CEP170, AKT3, ZBTB18, CATSPERE, HNRNPU, ENSG00000227671, ENSG00000290683, OR2T10, GTPBP4,
AL359878.1, ENSG00000289994, ENSG00000229672, ENSG00000233117, TASOR2, GDI2, AL596094.1, LINC02649, ENSG00000289934, CELF2, PHYH, VIM, NSUN6, ENSG00000236894, ABI1, RN7SKP132, MAP3K8, ENSG00000289874, LOC105376479, EPC1, AL392046.1, SNORD3J, AC068898.1, WDFY4, CISD1,
ARID5B, JMJD1C, CTNNA3, AL133551.1, SRGN, AIFM2, PSAP, ENSG00000230526, ASCC1, ANAPC16, ENSG00000231471, NUDT13, MRPS16, ENSG00000227540, USP54, AC073389.1, SEC24C, LOC124902453, RNU1-19P, GLUD1, LOC105378415, FAS, ACTA2, IFIT2, SLC16A12,
CPEB3, MARCHF5, IDE, BLNK, HPS1, HPS1-AS1, ENSG00000289758, BLOC1S2, NOLC1, RPS15AP29, NT5C2, GSTO1, NHLRC2, DCLRE1A, CCDC186, MIR2110, TIAL1, PLEKHA1, MKI67, ENSG00000289568, SLC25A22, AC131971.1, STIM1-AS1, AC090587.2, RRM1,
TRIM5, TRIM22, TPP1, AC091564.6, MRPL17, SYT9-AS1, ZNF143, ZNF143-AS1, ENSG00000289518, ENSG00000254554, AMPD3, ZBED5, ZBED5-AS1, CYP2R1, TSG101, ENSG00000289499, ENSG00000255161, ENSG00000289526, ENSG00000254786, MPEG1, OR4D9, MS4A7, MS4A14, MS4A5, NXF1,
SLC3A2, FERMT3, PPP1R14B, PPP1R14B-AS1, ESRRA, PRDX5, TRMT112, SF1, ENSG00000269038, BATF2, ARL2, ARL2-SNX15, SLC25A45, NEAT1, ENSG00000278050, ENSG00000278144, ENSG00000289883, MALAT1, RELA, RELA-DT, YIF1A, RNU1-84P, AP001107.5, TOP6BL, NADSYN1,
ENSG00000255296, ANAPC15, AP002761.2, ENSG00000256347, P2RY6, CLNS1A, ALG8, KCTD21-AS1, AP003086.1, ENSG00000254699, CTSC, LOC101929174, AP000786.1, ENSG00000270689, MIR1260B, MAML2, ARHGAP42, ARHGAP42-AS1, BIRC3, BIRC2, ENSG00000288833, TMEM123, TMEM123-DT, ATM, ENSG00000287245,
LOC100132078, DIXDC1, ENSG00000254638, USP28, RBM7, C11orf71, ENSG00000255663, IL10RA, COX7CP3, CXCR5, AP004609.1, CBL, VWA5A, OR8G2P, NRGN, ENSG00000289398, ENSG00000289936, PRDM10, PRDM10-DT, AC006205.1, RAD52, GAPDH, PEX5, AC018653.1, AC006581.1,
ENSG00000213443, CLECL1P, CD69, AC091814.1, CLEC2B, SMIM10L1, AC134349.1, ENSG00000255790, RNU7-60P, ETV6, BORCS5, LOH12CR2, GPR19, EMP1, ATF7IP, ENSG00000244573, ENSG00000290040, H4C16, ARHGDIB, PYROXD1, LDHB, ENSG00000285854, RN7SL38P, LINC02909, AC087239.1,
ENSG00000289928, AC022509.4, ERGIC2, DDX11, DDX11-AS1, OVOS2P, ETFBKMT, ENSG00000252204, CPNE8, ENSG00000257718, ENSG00000289310, AC079684.1, TWF1, SCAF11, ENSG00000289046, SLC38A2, SLC38A2-AS1, AC025031.4, RPAP3, ENSG00000257433, ENDOU, AC074029.3, ENSG00000258017, AC008147.1, TMT1A,
EIF4B, PFDN5, ENSG00000288663, AC076968.1, COPZ1, ENSG00000289854, NCKAP1L, TMT1B, AC025162.2, STAT2, ENSG00000274823, ENSG00000278400, STAT6, ARHGAP9, GIHCG, SLC16A7, TBK1, AC135279.4, RASSF3-AS1, RASSF3, AC025262.4, HMGA2, HELB, CAND1, ENSG00000251301,
BEST3, ZFC3H1, RAB21, TBC1D15, GLIPR1, METTL25, CCDC59, LINC02392, AC090049.1, ENSG00000205056, PLEKHG7, CRADD, PLXNC1, AC073655.3, VEZT, FGD6, AC007513.1, TMPO, TMPO-AS1, BLTP3B, ARL1, NUP37, PARPBP, ENSG00000257994, HSP90B1,
TTC41P, MIR3652, CHST11, ENSG00000289557, C12orf75-AS1, CORO1C, LINC01486, ATP2A2, ENSG00000289311, ANAPC7, OAS1, AC009731.1, RNU4-1, RNF10, LOC128071547, KDM2B, PSMD9, ENSG00000256950, AC069503.4, AC069503.1, CLIP1, ENSG00000289831, RSRC2, KNTC1, SBNO1,
SBNO1-AS1, MIR8072, UBC, MIR5188, EP400, GOLGA3, CHFR, ENSG00000236617, ZNF268, CRYL1, IFT88, LOC105370103, MTIF3, PAN3, AL353648.1, ALOX5AP, MRPS31, ELF1, WBP4, KBTBD6, KBTBD6-DT, EPSTI1, DNAJC15, CCDC122, LACC1,
AL512506.1, LINC00563, FNDC3A, AL161421.1, CDADC1, ENSG00000288743, ENSG00000176124, DLEU2, ENSG00000275559, ENSG00000276089, RNA5SP28, INTS6, RPS4XP16, INTS6-AS1, CKAP2, CKAP2-DT, GPR183, ENSG00000285448, MIR8073, NAXD, NAXD-AS1, ARHGEF7, TUBGCP3, GAS6, GAS6-DT,
ENSG00000258963, RNASE6, METTL17, ZNF219, METTL3, TRAV14DV4, TRAJ47, TRAJ35, TRAJ34, TRAJ13, TRAJ12, TRAJ11, TRAJ10, TRAJ6, TRAJ5, ENSG00000259003, ENSG00000259054, PRMT5, PRMT5-DT, HAUS4, MIR4707, PSMB5, TINF2, ENSG00000289979, NFATC4,
HECTD1, HEATR5A, HEATR5A-DT, NUBPL, ENSG00000257155, EGLN3, EAPP, NFKBIA, BRMS1L, AL162311.3, MIA2, ENSG00000214900, DMAC2L, SAV1, ENSG00000289866, GNG2, PSMC6, RPS3AP46, ENSG00000285774, MAPK1IP1L, KTN1, RPL31P4, SLC38A6, FNTB, AL355076.2,
FUT8, PALS1, RDH11, ZFYVE26, COX16, RNU2-51P, AC004817.3, SNORD56B, SIPA1L1, RBM25, ENSG00000258813, LINC02274, GPATCH2L, AC016526.4, LINC01629, ENSG00000289347, LINC02288, SPTLC2, SNW1, SLIRP-OT1, LINC02328, TDP1, PSMC1, DGLUCY, GPR68,
AL135818.1, ENSG00000259020, TRIP11, BTBD7, UNC79, ASB2, AL356017.1, EVL, WARS1, WDR25, SNORD114-28, SNORD114-27, PPP2R5C, ENSG00000259088, ENSG00000259161, ZNF839, CINP, TECPR2, AL132801.1, IGHD2-15, IGHV7-81, TUBGCP5, LINC03034, ZNF770, ANP32AP1,
LINC01852, LOC105370777, FSIP1, LOC105370941, BMF, CCDC32, C15orf62, INO80, OIP5, NUSAP1, TTBK2, CTDSPL2, ENSG00000259595, TRIM69, SORD, AC051619.7, ENSG00000235390, SQOR, GABPB1, GABPB1-IT1, LYSMD2, ENSG00000259712, ENSG00000231169, ARPP19, ATOSA,
ENSG00000287500, PIGB, PIGBOS1, RFX7, MNS1, ENSG00000199730, GCNT3, ANXA2, AC007950.2, MIR422A, TRIP4, PIF1, AC069368.2, AC013553.3, RNU5A-1, ENSG00000249271, PKM, ARID3B, CSK, PPCDC, TSPAN3, IDH3A, MORF4L1, BCL2A1, IL16,
NMB, ENSG00000285667, LOC727751, DET1, ISG20, MIR5094, AP3S2, LINC01585, RN7SL363P, UNC45A, PRC1-AS1, ENSG00000259424, MEF2A, LYSMD4, ENSG00000290038, JPT2, FLYWCH1, ZNF263, AC025283.2, NLRC3, AC012676.3, CDIP1, USP7, AC087190.2, ZC3H7A,
TNFRSF17, MIR365A, ENSG00000279620, AF001550.1, ABCA15P, ENSG00000283421, RRN3P1, AC008870.1, LINC01567, ENSG00000262587, LCMT1P1, LOC100421173, IL21R, APOBR, SULT1A1, ZNF771, RNF40, CFAP119, SETD1A, AC135048.3, ITGAX, AC074050.2, CLUHP3, ZNF267, VPS35,
AC007495.1, AC026461.3, ADGRG5, ENSG00000260828, ADGRG1, KATNB1, LOC388282, GOT2, ENSG00000245768, AC010542.2, ENSG00000260851, CKLF, CKLF-CMTM1, SNTB2, NIP7, COG8, IST1, ENSG00000279591, CTRB1, ADAT1, MON1B, WWOX, RNA5SP431, GAN, ENSG00000289067,
ENSG00000197943, CDH13-AS2, FOXC2, AC093519.2, KLHDC4, ENSG00000260498, RNF166, ANKRD11-AS2, DBNDD1, PAFAH1B1, RN7SL774P, PSMB6, NLRP1, ALOX12P2, NAA38, MIR4521, PIK3R5, GAS7, AC005291.2, MIR548H3, LOC124903940, LINC03227, COPS3, GID4, ATPAF2,
AC107982.2, SLC5A10, EPN2-AS1, ALDH3A2, ENSG00000265453, KSR1, SUPT6H, SDF2, NEK8, PIPOX, NUFIP2, SSH2, AC023389.1, NSRP1, AC104984.2, hsa-mir-423, MIR423, MIR3184, ATAD5, RPS17P3, TEFM, AC138207.9, DPRXP4, EVI2B, NF1,
ENSG00000265118, LRRC37B, CCT6B, ZNF830, SLFN12, SLFN12L, AC015911.2, CCL4, CCL3L3, CCL4L2, ENSG00000275613, DUSP14, ENSG00000289110, HNF1B, RPL23, SNORA21, RNA5SP441, CCR7, KRTAP4-2, ENSG00000278954, RPL27, ENSG00000279602, WHSC1L2P, MPP2, G6PC3,
PLEKHM1, ENSG00000289729, ENSG00000262879, NFE2L1, NFE2L1-DT, SLC35B1, AC015795.1, CUEDC1, MIR142, MIR142HG, TSPOAP1-AS1, SUPT4H1, ENSG00000278863, VMP1, PTRH2, H3P42, TLK2, STRADA, SMARCD2, GH1, PRR29, PRR29-AS1, ENSG00000264057, RGS9, AMZ2,
MAP2K6, RNA5SP448, JPT1, SLC25A19, TRIM47, UBALD2, SEC14L1, SNHG20, SCARNA16, MIR6516, SEPTIN9, ENSG00000267737, ENSG00000289922, SLC26A11, SGSH, BAIAP2, HGS, ARL16, CENPX, SECTM1, FOXK2, QTGAL, USP14, ENOSF1, YES1,
AP001180.2, ENSG00000267292, AP005264.4, AFG3L2, LDLRAD4, MIR133A1HG, RPL34P32, IMPACT, GALNT1, ENSG00000280365, PIAS2, KATNAL2, TXNL1, WDR7, ENSG00000231544, NEDD4L, AC105105.1, ALPK2-AS1, AC022726.2, TMX3, RTTN, LOC105372180, NETO1, AC015819.2, ENSG00000276397,
AC114341.2, PLPP2, BSG, ENSG00000267751, AC005256.1, PLIN3, GTF2F1, ENSG00000214347, MIR6790, VAV1, XAB2, PET100, ENSG00000268400, RPL21P129, ZNF699, ZNF426, ZNF426-DT, ZNF121, ENSG00000196605, S1PR2, PDE4A, ZNF823, ZNF700, ENSG00000267179, ZNF763,
ZNF20, ENSG00000213297, ZNF625, ZNF443, ENSG00000268870, TRMT1, ENSG00000266913, CLEC17A, ADGRE3, RASAL3, TPM4, ENSG00000290070, ENSG00000279748, ENSG00000273654, IL12RB1, ELL, ZNF101, ENSG00000289297, C19orf12, ENSG00000289030, LSM14A, CD22, ENSG00000288731, ENSG00000289246, HSPB6,
PROSER3, AC092295.1, ZNF260, ZNF781, SPINT2, CATSPERG, RASGRP4, ENSG00000267375, ENSG00000288919, PLD3, C19orf47, ENSG00000269800, LINC01480, ZNF222, ENSG00000267022, ENSG00000267144, ZNF227, ZNF233, ENSG00000267188, ZNF229, AC005757.1, ERCC1, EML2-AS1, RSPH6A, ENSG00000269014,
SNORD33, SNORD32A, PRMT1, TBC1D17, AKT1S1, NR1H2, KLKP1, ENSG00000269181, SIGLEC5, ZNF613, ENSG00000242255, RPS9, AC245052.1, ENSG00000249189, ENSG00000237955, ENSG00000238094, LILRB4, ZNF583, ZNF667-AS1, ZNF667, ZNF460, ZNF460-AS1, RSAD2, ENSG00000236790, AC092617.1,
ENSG00000225642, RRM2, E2F6, SF3B6, FAM228B, AGBL5, AGBL5-AS1, CCDC121, GPN1, BABAM2, RBKS, PPP1CB, LOC100505774, MEMO1, RASGRP3, PRKD3, RNU6-951P, SOS1, ENSG00000227028, LINC02898, ENSG00000228481, MSH6, FOXN2, LOC105374593, AC008280.3,
ACYP2, ENSG00000289065, AC092839.2, RTN4, ENSG00000228590, AC012368.1, ENSG00000288932, ENSG00000288986, SPRED2, LOC105369167, LINC01812, AC017083.1, PLEK, ENSG00000203395, ARHGAP25, AAK1, SNRNP27, PCBP1-AS1, PCBP1, ENSG00000235035, OR7E91P, STAMBP, LOC102724482, AC022210.2, ENSG00000290085,
MRPL35, CYTOR, ENSG00000284879, FOXI3, EIF2AK3, EIF2AK3-DT, IGKV1D-8, ANKRD39, AFF3, ENSG00000230140, RFX8, IL1R1, IL18RAP, ENSG00000235319, ENSG00000278962, CKAP2L, IL1A, CCDC93, ENSG00000279227, AC012508.1, AC012508.2, CYP27C1, MAP3K2, IWS1, GPR148,
FAM168B, PLEKHB2, LINC03124, UBXN4, ARHGAP15, QTMAN-AS1, ZEB2-AS1, ENSG00000275372, MMADHC, MMADHC-DT, NMI, STAM2, AC079790.2, CYTIP, MARCHF7, AC009961.1, AC019197.1, TTC21B, DHRS9, DYNC1I2, WIPF1, HOXD1, HAGLR, MIR7704, AC092162.2,
MIR4437, ENSG00000289389, MIR1245A, MIR1245B, ANKAR, ORMDL1, PMS1, AC006460.1, GLS, AC005540.1, STAT4-AS1, NABP1, ENSG00000288900, ENSG00000233766, STK17B, HECW2-AS1, RN7SL820P, CCDC150, ENSG00000282836, PGAP1, MTND5P25, LOC105373854, ENSG00000233143, CATIP, CNPPD1,
RETREG2, ENSG00000290093, DNAJB2, PTPRN, SGPP2, MIR4439, LOC124900533, ENSG00000289157, PSMD1, AC017104.1, MIR1244-1, RNU6-107P, HJURP, GPR35, RNA5SP122, SIRPB2, CPXM1, ENSG00000274949, AP5S1, ENSG00000212555, SNX5, MGME1, DTD1, CST7, NANP,
ZNF337-AS1, DEFB124, ABALON, TTLL9, AL121583.1, ASXL1, XPOTP1, AL035420.1, NORAD, RPN2, SRC, PPP1R16B, TOX2, HNF4A-AS1, STK4, ZNF335, SNAP23P1, CSE1L, CSE1L-DT, ZNFX1, ZFAS1, SNORD12, SNORD12B, ENSG00000277967, B4GALT5,
SLC9A8, SPATA2, ENSG00000287886, AC006076.1, CASS4, ZBP1, ZNF831, ADRM1, AL357033.3, ENSG00000277496, AL121845.4, LIME1, ENSG00000273047, SAMSN1, NRIP1, AJ009632.2, AP000470.1, MIR155, CBR1, ENSG00000289001, CBR3, CBR3-AS1, CLDN14-AS1, ENSG00000289221, AP001432.1,
DYRK1A, ETS2, MX2, ENSG00000289546, ENSG00000236235, ADA2, LINC00528, AC016026.2, GNB1L, RTL10, ENSG00000289960, DGCR6L, AC007663.3, RNA5SP493, IGLV4-69, IGLV8-61, ENSG00000227710, ENSG00000253631, IGLV3-25, IGLV3-21, IGLV3-19, IGLV3-10, ENSG00000226420, SNRPD3, GUCD1,
GGT1, CRYBB2P1, PITPNB, TTC28-AS1, MIR3199-1, ENSG00000277460, MIR3199-2, LOC102723305, SLC35E4, EIF4ENIF1, AL096701.4, Z82244.1, APOL2, APOL1, MYH9, NCF4, ENSG00000288106, APOBEC3A, APOBEC3B, APOBEC3C, ENSG00000284554, APOBEC3F, LOC107985563, SYNGR1, MRTFA,
ENSG00000235513, CENPM, POLDIP3, Z93241.1, RNU12, ARFGAP3, TTLL1, PRR5, TBC1D22A, TRCR1, BX539320.1, TRABD, AL022328.3, MAPK12, KLHDC7B-DT, EGOT, ITPR1, LOC124906209, BHLHE40-AS1, THUMPD3, AC026191.1, THUMPD3-AS1, GHRL, ENSG00000235629, CAPN7,
COL6A4P1, SH3BP5, RNU6-454P, DPH3, OXNAD1, NKIRAS1, OSBPL10-AS1, DYNC1LI1, MLH1, EPM2AIP1, ENSG00000290046, ENSG00000289169, LOC105377043, AC099541.1, TRAK1, ABHD5, AC006058.3, C3orf86P, ENSG00000232455, LZTFL1, CCR1, CCDC12, MAP4, TREX1, P4HTM,
LOC124909376, GNAI2, MIR5787, HYAL3, NAA80, SELENOK, ENSG00000289063, ARHGEF3, DNASE1L3, MITF, MTCO3P47, NSUN3, DHFR2, ARL6, NIT2, PCNP, NXPE3, LINC01215, CIP2A, DZIP3, ENSG00000240766, PHLDB2, AC117509.1, GCSAM, TBILA,
CD200R1L, NAA50, ATP6V1A, AC108693.2, ZBTB20, AC092468.1, ARHGAP31, TIMMDC1, ENSG00000272662, CD80, NR1I2, GSK3B-DT, RNU4-62P, RN7SL172P, HCLS1, EAF2, IQCB1, PARP14, DNAJB8, RPN1, AC137695.3, AC130888.1, ATP2C1, CDV3, RNF13,
SERP1, EIF2A, SELENOT, LOC101928105, SIAH2, ENSG00000289005, SETP11, AC084036.1, TIPARP, IL12A, KPNA4, KRT8P12, PDCD10, SERPINI1, ENSG00000206120, ENSG00000244039, RNU4-38P, AC073288.1, SKIL, RPL22L1, NCEH1, AC108667.2, TBL1XR1, LOC105374235, KCNMB3,
SNHG33, KLHL6, ABCF3, ALG3, EEF1AKMT4, EEF1AKMT4-ECE2, NMRAL2P, FETUB, OSTN-AS1, UTS2B, LINC02026, LINC02028, LOC102724877, AC069213.1, DYNLT2B, TM4SF19-AS1, ENSG00000272741, RNF168, SLC26A1, MED28, MED28-DT, PI4K2B, SEPSECS, ENSG00000281501, TBC1D1,
TLR1, TMEM156, WDR19, ENSG00000249207, RHOH, LINC02265, ATP10D, ENSG00000286294, TMEM165, SRD5A3-AS1, CCDC158, CCNG2, AC092674.1, ENSG00000289379, LOC101928893, BMP2K, BMP2K-DT, RASGEF1B, SEC31A, THAP9, THAP9-AS1, ARHGAP24, MAPK10, RPL6P13, SPP1,
MTTP, TRMT10A, ENSG00000248161, ENSG00000224207, UBE2D3, ENSG00000246560, CENPE, OSTC, CASP6, ENSG00000288685, CAMK2D, AFG2A, NUDT6, IL15, USP38, USP38-DT, ANAPC10, ABCE1, ENSG00000285713, OTUD4, ENSG00000151611, FHIP1A, FHIP1A-DT, TMEM154, NAF1,
DDX60L, NEK1, CLCN3, LINC02174, LINC02363, MIR3945HG, MIR3945, ENSG00000249679, SORBS2-AS1, CCT5, ATPSCKMT, ENSG00000248693, ENSG00000279923, IL7R, SLC1A3, AC008875.3, ENSG00000286656, ENSG00000289206, ENSG00000177738, ENSG00000251131, ANXA2R, ANXA2R-AS1, CDC20B, SLC38A9, ENSG00000248727,
PPWD1, CENPK, LOC124900212, LOC105379003, PIK3R1, CDK7, NSA2, GFM2, IQGAP2, ENSG00000249372, ARSB, HOMER1, AC026726.1, MEF2C, ARRDC3-AS1, SLF1, KIAA0825, AC025766.1, CHD1, LOC100289230, TICAM2, ENSG00000249249, ATG12, AP3S1, TNFAIP8,
SRFBP1, CSNK1G3, LINC02240, LYRM7, ENSG00000290020, ZCCHC10, ENSG00000287054, PPP2CA, MIR3661, ENSG00000270177, ENSG00000272772, AC005355.1, CAMLG, KLHL3, HNRNPA0, HSPA9, VTRNA1-2, VTRNA1-3, AC005618.1, GNPDA1, ENSG00000249881, LARS1, PDGFRB, GM2A, HAVCR2,
ENSG00000253630, CLINT1, RNF145, TTC1, ENSG00000289702, LINC01366, ENSG00000288737, BNIP1, ENSG00000253172, BOD1, ENSG00000253428, ENSG00000248996, AC008659.1, RUFY1, TRIM41, MIR4638, SERPINB6, TUBB2A, ECI2, ECI2-DT, AL136309.4, AL158817.1, RREB1, RIOK1, CAGE1,
GCNT2P1, PAK1IP1, C6orf52, MAK, NEDD9, PHACTR1, RANBP9, JARID2, JARID2-AS1, NUP153, ENSG00000272269, RIPOR2, AL133268.3, CMAHP, H1-1, H4C2, H3C2, H2AC4, H4C3, H2AC6, H2BC4, ENSG00000291336, H2BC8, H2AC8, H2AC10P,
H2BC10, ENSG00000290789, BTN3A2, ABT1, H2BC12, MIR3143, H2AC12, ZNF184, AL021918.5, H2BC14, H2AC14, H4C12, H2BC16P, H2AC16, ENSG00000224157, AL662873.1, HLA-E, PRR3, GNL1, PPP1R10, MUC22, HCG27, AL662844.4, LINC01149, ATP6V1G2,
ATP6V1G2-DDX39B, C2, EHMT2, PRRT1, PPT2, PPT2-EGFL8, LOC100507547, ENSG00000285085, ENSG00000225914, HLA-DPA1, HLA-DPB1, RPL32P1, DAXX, TFEB, TOMM6, ENSG00000245261, ENSG00000219222, MAD2L1BP, LOC128092246, ENSG00000219163, KILH, LINC01564, PRIM2, PTP4A1, AL135905.1,
LOC128125822, COL19A1, LMBRD1, OGFRL1, KCNQ5-AS1, CGAS, CD109, CD109-AS1, IRAK1BP1, BCKDHB, LINC02542, IBTK, ME1, ORC3, RARS2, RN7SKP110, ENSG00000289988, CCNC, PRDM1, RNU6-117P, SCML4, AFG1L, CDK19, TRAF3IP2, LINC02541,
ENSG00000289925, CEP85L, CENPW, LAMA2, EPB41L2, VNN1, SLC2A12, LINC01010, IFNGR1, ENSG00000220412, AL591468.2, LOC102723690, ENSG00000272446, TXLNB, ENSG00000232618, FUCA2, ENSG00000257065, STX11, ENSG00000288551, ENSG00000289851, STXBP5, STXBP5-AS1, ENSG00000219487, LOC124901426, IPCEF1,
AL355297.2, MIR4466, SNX9, AL391863.2, LINC02901, SFT2D1, CCR6, PSMB1, SUN1, MICALL2, ENSG00000225981, EIF3B, AP5Z1, MIR589, AC006483.2, ACTB, C1GALT1, MIOS, ENSG00000272894, RPA3, UMAD1, ENSG00000283549, AC006042.1, ENSG00000236318, SNX13,
ENSG00000279048, HDAC9, SNHG26, LOC107986777, ENSG00000234999, CBX3, HNRNPA2B1, SNX10, LINC02981, TAX1BP1, TAX1BP1-AS1, ENSG00000225264, DPY19L2P3, FKBP14, NT5C3A, ENSG00000290087, AC007349.1, TRGV5, TRG-AS1, TRGV2, PSMA2, MRPL32, ENSG00000256646, STK17A, DBNL,
ENSG00000288746, GCK, NUDCD3, AC020743.2, IKZF1, BNIP3P11, AUTS2, CLIP2, TMEM243, ABCB4, ABCB1, AC003991.1, AC000065.1, VPS50, AC003092.1, SEM1, ZNF655, ZKSCAN1, ZSCAN21, ENSG00000289690, ENSG00000289691, CLDN15, KMT2E, ENSG00000228393, ENSG00000239569,
NAMPT, NAMPT-AS1, AC005050.3, DNAJB9, THAP5, LOC128031837, ENSG00000288640, CAV2-DT, ENSG00000273571, ENSG00000276100, RBM28, RNU7-27P, METTL2B, IRF5, AC084864.1, CPA4, MKLN1, BPGM, STMP1, ENSG00000289600, RNU1-58P, TRBV29-1, ZNF786, ZNF398, ZNF425,
ENSG00000288997, PRKAG2, INSIG1, INSIG1-DT, RNF32, RNF32-DT, MIR153-2, AC079200.1, NEIL2, CTSB, MIR3926-1, MIR3926-2, ASAH1, ENSG00000245281, INTS10, TNFRSF10B-AS1, AC100861.2, ADAMDEC1, ENSG00000253535, KCTD9, CLU, PNOC, AC021678.2, LOC107986935, LINC00589,
LINC02099, SARAF, AC044849.1, UBXN8, LOC124902062, LETM2, LINC03042, VDAC3, CHRNA6, ENSG00000253924, RNU6ATAC32P, ENSG00000248578, ENSG00000287301, SDCBP, AC068389.1, ENSG00000245910, STAU2, LY96, RNU6-1300P, LOC105375903, ENSG00000254352, IL7, ENSG00000285744, MRPS28, AC009686.1,
SNX16, WWP1, WWP1-AS1, RMDN1, PARAIL, ENSG00000275103, RBM12B, RBM12B-DT, RBM12B-AS1, FSBP, VIRMA, VIRMA-DT, CPQ, POLR2K, AP003472.2, RNU4-83P, ENSG00000253395, ENSG00000253633, LOC105375713, MAL2, DEPTOR, ENSG00000245330, NDUFB9, TATDN1, LINC00964,
LOC105375743, PCAT2, MIR1207, PVT1, MIR1208, MIR7848, ENSG00000278454, ENSG00000280326, PTK2, ENSG00000253266, THEM6, LNCOC1, SPATC1, KANK1, LOC124902108, PLGRKT, CD274, GLDC, MAHAC, AL135923.1, SMNP, MTAP, ENSG00000264545, CAAP1, C9orf72,
AQP3, LOC100420114, ENSG00000279489, VCP, LOC101926948, TOMM5, ENSG00000256966, LINC01506, TJP2, ABHD17B, C9orf85, LINC01504, GCNT1, UBQLN1, UBQLN1-AS1, RMI1, AGTPBP1, TUT7, SEMA4D, GADD45G, ENSG00000285907, NINJ1, AL133477.3, PRXL2C, SEC61B,
ALG2, NR4A3, STX17, ENSG00000255145, MSANTD3, ECPAS, ENSG00000259953, HSDL2, AKNA, DELEC1, TLR4, ENSG00000285082, AL513122.2, GSN, ZBTB6, LOC613206, NEK6, PSMB7, SH2D3C, AL360268.1, ENSG00000288956, FUBP3, RN7SL328P, MED27, CRLF2,
AC079171.1, LINC01203, TCEANC, GEMIN8, AP1S2, RBBP7, RPS6KA3, RNU6-266P, TASL, ZNF674-AS1, ZNF674, ENSG00000270499, UBA1, USP11, NUDT10, NUDT11, HUWE1, MTCO1P52, UBQLN2, ZXDB, NAP1L2, TRMT2B, BTK, GLA, HNRNPH2,
ARMCX5, ARMCX5-GPRASP2, ENSG00000223546, RAB9B, ENSG00000288597, ENSG00000289870, RHOXF1-AS1, LAMP2, CHCHD2P1, AFF2, VBP1, RAB39B, ENSG00000286009, DDX3Y, UTY, TXLNGY, BCORP1, KDM5D, KDM5D-DT, AC009494.2
